Organism: Dictyostelium discoideum
Source: Gene Ontology annotations
Aspect: biological process
Evidence codes: IBA biological aspect of ancestor

Genes annotated directly: involved in, IBA (7):
- DDB_G0271914 (CMP/dCMP deaminase, zinc-binding domain-containing protein)
- DDB_G0272030 (hypothetical protein)
- DDB_G0272442 (hypothetical protein)
- DDB_G0282171 (hypothetical protein)
- DDB_G0286161 (hypothetical protein)
- DDB_G0288019 (CMP/dCMP deaminase, zinc-binding domain-containing protein)
- DDB_G0288099 (adenosine deaminase, tRNA-specific)

GO term: tRNA wobble adenosine to inosine editing
The process in which an adenosine at position 34 of a tRNA is post-transcriptionally converted to inosine. The wobble nucleoside of the tRNA sequence  (position 34) corresponds to the first position of the anticodon.
Identifier: GO:0002100
Parent terms: is a tRNA wobble base modification; is a adenosine to inosine editing
